# Prkar2a

Organism: Mus musculus
Source: miEAA, NPInter mature

microRNAs (9):
mmu-miR-181b-5p, mmu-miR-181a-5p, mmu-miR-19a-3p, mmu-miR-710, mmu-miR-19b-3p, mmu-miR-181c-5p, mmu-miR-92a-2-5p, mmu-miR-181d-5p, mmu-miR-743b-3p
